Curated Gene Ontology annotations of one organism
Evidence codes: ISS sequence or structural similarity

protein homodimerization activity (molecular function, GO:0042803)
- hemF (Oxygen-dependent coproporphyrinogen-III oxidase): enables, ISS

transaldolase activity (molecular function, GO:0004801)
- tal (Transaldolase): enables, ISS

plasma membrane (cellular component, GO:0005886)
- fluC (Fluoride-specific ion channel FluC): located in, ISS

Organism: Prochlorococcus marinus str. MIT 9515
